Organism: Homo sapiens
Source: miEAA, miRPathDB GO Biological process mature

microRNAs (3):
- hsa-miR-186-5p
- hsa-miR-203a-3p
- hsa-miR-26a-5p

microRNA set: intrinsic apoptotic signaling pathway in response to hydrogen peroxide
